Organism: Homo sapiens
Source: miEAA, miRPathDB WikiPathways mature

microRNAs (14):
- hsa-miR-29c-5p
- hsa-miR-29b-3p
- hsa-miR-10b-5p
- hsa-miR-6732-3p
- hsa-miR-369-5p
- hsa-miR-203a-5p
- hsa-miR-6735-3p
- hsa-miR-548q
- hsa-miR-29a-3p
- hsa-miR-134-3p
- hsa-miR-29c-3p
- hsa-miR-7114-5p
- hsa-miR-193b-3p
- hsa-miR-200b-3p

microRNA set: One Carbon Metabolism
